PMC5286530 F1
Homo sapiens, Enrichr library PFOCR Pathways 2023

Study: PMC5286530
Set type: genes read from a pathway figure of a published paper
Resource: https://pfocr.wikipathways.org/

Genes (17):
FGF1, FGF10, FGF2, FGF21, FGF22, FGF23, FGF3, FGF4, FGF7, FGF8, GAB1, GRB2, STAT1, STAT3, TES, TK1, TK2
